Organism: Macaca mulatta
Source: Gene Ontology annotations
Aspect: molecular function
Evidence codes: IBA biological aspect of ancestor; IEA electronic annotation

Genes annotated directly (2):
- SEC61A1 (SEC61 translocon subunit alpha 1): enables, IBA
- AP2M1 (adaptor related protein complex 2 subunit mu 1): enables, IEA

Further genes annotated to more specific terms (11):
KDELR3, KDELR2, PEX5, CEMIP, SRP68, SRP54, SRP14, KDELR1, H9H5Q1, PEX5L, PEX7

GO term: signal sequence receptor activity
Binding to a signal sequence, a short stretch of amino acids found in a protein that acts as a signal for its proper localization in the cell.
Identifier: GO:0005048
Parent terms: is a molecular_function
Child terms with annotated genes: peroxisome signal sequence receptor activity (3); endoplasmic reticulum signal sequence receptor activity (4); ER lumen protein retrieval receptor activity (4)
